Organism: Sus scrofa
Source: Gene Ontology annotations
Aspect: molecular function
Evidence codes: IBA biological aspect of ancestor; IEA electronic annotation

Genes annotated directly (2):
- BAG1 (BAG cochaperone 1): enables, IBA; IEA
- BAG3 (BAG cochaperone 3): enables, IEA

Genes annotated directly: enables, IEA; IBA (4):
- I3LDV8
- GRPEL2 (GrpE like 2, mitochondrial)
- A0A287AD92
- BAG2 (BAG cochaperone 2)

Genes annotated directly: enables, IBA (5):
- HSPBP1 (HSPA (Hsp70) binding protein 1)
- HSPA4 (heat shock protein family A (Hsp70) member 4)
- HSPH1 (heat shock protein family H (Hsp110) member 1)
- SIL1
- BAG4 (BAG cochaperone 4)

GO term: adenyl-nucleotide exchange factor activity
Binds to and stimulates the hydrolysis and exchange of adenyl nucleotides by other proteins.
Identifier: GO:0000774
Parent terms: is a ATPase regulator activity
